Organism: Rattus norvegicus
Source: Gene Ontology annotations
Aspect: biological process
Evidence codes: IBA biological aspect of ancestor; ISO sequence orthology

Genes annotated directly (1):
- Rad21l1 (RAD21 cohesin complex component like 1): involved in, IBA

Genes annotated directly: acts upstream of or within, ISO (4):
Recql5, Fancb, Blm, Rad51

GO term: replication-born double-strand break repair via sister chromatid exchange
The repair of a replication-born double-strand DNA break in which the DNA molecule is repaired using the homologous sequence of the sister chromatid which serves as a template to repair the breaks.
Identifier: GO:1990414
Synonyms: replication-born DSB repair by SCE
Parent terms: is a double-strand break repair via homologous recombination
